ZBTB3 (Homo sapiens): relations recorded in MSigDB transcription factor motif sets

ZBTB3 has its expression controlled by ELK1; SP1; SPZ1.